Organism: Homo sapiens
Source: KEA3, PhosphoNetworks.rawKSI library
Content: substrates found on protein microarrays (PhosphoNetworks)

Substrates (62):
ABI2 ANKRD1 BARX1 CAMKK1 CCDC97 CHGB COPS6 CSRP3 CTTN DSE EIF2AK2 EIF4A2 EIF4B EIF4H FOXN3 GPBP1L1 GTF2IRD2 HDAC8 HIRIP3 HNRNPK KCNIP1 KHDC4 KHDRBS2 KLHDC4 LAS1L
LIG1 MAGEA12 MAPK12 MAPK7 MCM2 MDM4 MLX MT-CO1 MTA1 MYRF NFATC4 NIPBL NMI NOC2L NOL7 OLIG3 OTUD7B PDS5A PINX1 PSMA6 RBM17 RELL2 SLC4A1AP SOX10 SSBP4
SSX3 TERF2IP TRIM24 TSG101 UHMK1 VAMP3 XRCC3 ZCCHC14 ZCRB1 ZHX1 ZNF428 ZRANB2

Kinase: CSNK2A2 (casein kinase 2 alpha 2)
